Organism: Homo sapiens
Source: Probes & Drugs

Targets (4):
- GSK3B (glycogen synthase kinase 3 beta): biochemical pActivity 5.9
- NEK3 (NIMA related kinase 3): inhibitor; biochemical pActivity 5.74
- CDK9 (cyclin dependent kinase 9): inhibitor; biochemical pActivity 5.86
- GSK3A (glycogen synthase kinase 3 alpha): biochemical pActivity 5.9

Compound: SB-642124-AAA
